Organism: Candida tropicalis MYA-3404
Source: Gene Ontology annotations
Aspect: cellular component
Evidence codes: IEA electronic annotation

Genes annotated directly (1):
- TDH3 (glyceraldehyde-3-phosphate dehydrogenase (phosphorylating)): located in, IEA

GO term: symbiont cell surface
The cell surface of a secondary, endosymbiont organism with which the first organism is interacting. The symbiont is defined as the smaller of the organisms involved in a symbiotic interaction.
Identifier: GO:0106139
Synonyms: endosymbiont cell surface
Parent terms: is a other organism part
